establishment of cell polarity (GO:0030010)
Homo sapiens, miEAA, GO Annotations indirect mature

microRNAs (466):
hsa-miR-889-3p, hsa-miR-6758-3p, hsa-miR-4731-3p, hsa-miR-3191-3p, hsa-miR-5693, hsa-miR-195-5p, hsa-miR-548bb-5p, hsa-miR-6722-3p, hsa-let-7a-3p, hsa-miR-6743-5p, hsa-miR-520c-3p, hsa-miR-222-3p, hsa-miR-920, hsa-miR-6879-5p, hsa-miR-582-5p, hsa-miR-548ae-5p, hsa-miR-4257, hsa-miR-660-3p, hsa-miR-1910-5p, hsa-miR-4503, hsa-miR-519b-3p, hsa-miR-25-5p, hsa-miR-548c-5p, hsa-miR-600, hsa-miR-328-5p,
hsa-miR-483-3p, hsa-miR-99b-3p, hsa-miR-302e, hsa-miR-1226-3p, hsa-miR-4731-5p, hsa-let-7f-1-3p, hsa-miR-499b-5p, hsa-miR-19a-3p, hsa-miR-6742-3p, hsa-miR-92a-3p, hsa-miR-6077, hsa-miR-8485, hsa-miR-374a-3p, hsa-miR-3924, hsa-miR-6758-5p, hsa-miR-548y, hsa-miR-155-5p, hsa-miR-7158-5p, hsa-miR-4722-5p, hsa-miR-1207-5p, hsa-miR-5011-5p, hsa-miR-92a-1-5p, hsa-miR-548ak, hsa-miR-1302, hsa-miR-15b-5p,
hsa-miR-616-5p, hsa-miR-124-3p, hsa-miR-150-5p, hsa-miR-6839-3p, hsa-miR-548w, hsa-miR-548ar-5p, hsa-miR-21-5p, hsa-miR-129-1-3p, hsa-miR-6857-5p, hsa-miR-370-3p, hsa-miR-1277-5p, hsa-miR-410-3p, hsa-miR-30e-5p, hsa-miR-6795-5p, hsa-miR-6868-3p, hsa-miR-760, hsa-miR-212-5p, hsa-miR-1250-3p, hsa-miR-302c-3p, hsa-miR-1913, hsa-miR-4300, hsa-miR-30c-5p, hsa-miR-4721, hsa-miR-6823-5p, hsa-miR-17-5p,
hsa-miR-8054, hsa-miR-6801-3p, hsa-miR-513a-3p, hsa-miR-16-5p, hsa-miR-3941, hsa-miR-6787-3p, hsa-miR-484, hsa-miR-6856-5p, hsa-miR-379-5p, hsa-miR-377-3p, hsa-miR-548aw, hsa-miR-361-5p, hsa-let-7b-3p, hsa-miR-548b-5p, hsa-miR-383-3p, hsa-miR-138-2-3p, hsa-miR-373-3p, hsa-miR-6873-3p, hsa-miR-2110, hsa-miR-526b-3p, hsa-miR-548s, hsa-miR-2276-3p, hsa-miR-6859-5p, hsa-miR-548au-5p, hsa-miR-4707-3p,
hsa-miR-3117-5p, hsa-miR-148b-3p, hsa-miR-7151-3p, hsa-miR-4438, hsa-miR-4677-3p, hsa-miR-4258, hsa-miR-1261, hsa-miR-204-5p, hsa-miR-4660, hsa-miR-548av-5p, hsa-miR-4508, hsa-miR-1343-5p, hsa-miR-6778-5p, hsa-miR-3960, hsa-miR-101-3p, hsa-miR-877-3p, hsa-miR-520a-3p, hsa-miR-604, hsa-miR-4691-5p, hsa-miR-141-5p, hsa-miR-6763-5p, hsa-miR-200c-3p, hsa-miR-6846-5p, hsa-miR-15a-5p, hsa-miR-190a-5p,
hsa-miR-6735-5p, hsa-miR-4632-5p, hsa-miR-6721-5p, hsa-miR-639, hsa-miR-4789-3p, hsa-miR-186-3p, hsa-miR-4298, hsa-miR-7151-5p, hsa-miR-4703-3p, hsa-miR-626, hsa-miR-143-5p, hsa-miR-3194-3p, hsa-miR-3184-5p, hsa-miR-4446-3p, hsa-miR-6083, hsa-miR-96-5p, hsa-miR-215-5p, hsa-miR-152-3p, hsa-miR-6736-3p, hsa-miR-10a-5p, hsa-miR-6827-5p, hsa-miR-1238-5p, hsa-miR-192-5p, hsa-miR-93-3p, hsa-miR-346,
hsa-miR-5089-5p, hsa-miR-629-5p, hsa-miR-520g-3p, hsa-miR-1244, hsa-miR-3127-3p, hsa-miR-519d-3p, hsa-miR-4641, hsa-miR-6752-3p, hsa-miR-135a-5p, hsa-miR-7843-5p, hsa-miR-7-1-3p, hsa-miR-4435, hsa-miR-129-5p, hsa-miR-6789-3p, hsa-miR-6727-3p, hsa-miR-3180-5p, hsa-miR-3201, hsa-miR-421, hsa-miR-26b-5p, hsa-miR-6504-3p, hsa-miR-3144-5p, hsa-miR-122-5p, hsa-miR-219a-2-3p, hsa-miR-4635, hsa-miR-6829-5p,
hsa-miR-6499-3p, hsa-miR-339-5p, hsa-miR-1185-1-3p, hsa-miR-128-3p, hsa-miR-4467, hsa-miR-6780b-5p, hsa-miR-6884-5p, hsa-miR-939-5p, hsa-miR-4709-3p, hsa-miR-603, hsa-miR-942-5p, hsa-miR-6817-3p, hsa-miR-5591-5p, hsa-miR-5003-5p, hsa-miR-6810-5p, hsa-miR-3141, hsa-miR-3202, hsa-miR-29b-3p, hsa-miR-578, hsa-miR-527, hsa-miR-548ay-5p, hsa-miR-375-3p, hsa-miR-495-3p, hsa-miR-183-5p, hsa-miR-6836-5p,
hsa-miR-5004-3p, hsa-miR-374a-5p, hsa-miR-6890-3p, hsa-miR-618, hsa-miR-7515, hsa-miR-4801, hsa-miR-4643, hsa-miR-519c-3p, hsa-miR-25-3p, hsa-miR-891a-3p, hsa-miR-203a-3p, hsa-miR-450b-5p, hsa-miR-455-3p, hsa-miR-5696, hsa-miR-6753-5p, hsa-miR-4761-3p, hsa-miR-6796-3p, hsa-miR-6798-3p, hsa-miR-4530, hsa-miR-4271, hsa-miR-7-5p, hsa-miR-139-5p, hsa-miR-374b-5p, hsa-miR-4767, hsa-miR-93-5p,
hsa-miR-548k, hsa-miR-185-5p, hsa-miR-488-5p, hsa-miR-4433b-5p, hsa-miR-103a-3p, hsa-miR-194-3p, hsa-miR-190a-3p, hsa-miR-6794-5p, hsa-miR-7110-3p, hsa-miR-548l, hsa-miR-6792-3p, hsa-miR-4789-5p, hsa-miR-548as-5p, hsa-miR-200c-5p, hsa-miR-497-3p, hsa-miR-7-2-3p, hsa-miR-6783-3p, hsa-miR-6870-5p, hsa-miR-7106-5p, hsa-miR-500b-3p, hsa-miR-4285, hsa-miR-19b-3p, hsa-let-7e-5p, hsa-miR-4745-3p, hsa-miR-4725-3p,
hsa-miR-130b-3p, hsa-miR-5590-5p, hsa-miR-8072, hsa-miR-29a-3p, hsa-miR-548a-5p, hsa-miR-550a-3p, hsa-miR-6747-3p, hsa-miR-3674, hsa-miR-214-3p, hsa-miR-98-3p, hsa-miR-369-3p, hsa-miR-548i, hsa-miR-579-3p, hsa-miR-6090, hsa-miR-5683, hsa-miR-5001-3p, hsa-miR-182-5p, hsa-miR-4279, hsa-miR-138-5p, hsa-miR-6791-3p, hsa-miR-6512-3p, hsa-miR-4632-3p, hsa-miR-520b-3p, hsa-miR-1323, hsa-miR-3916,
hsa-miR-20a-5p, hsa-miR-548h-5p, hsa-miR-4715-3p, hsa-miR-6756-3p, hsa-miR-1297, hsa-miR-543, hsa-miR-34c-5p, hsa-miR-4642, hsa-miR-218-5p, hsa-miR-186-5p, hsa-miR-6893-3p, hsa-miR-3675-5p, hsa-miR-6832-3p, hsa-miR-6836-3p, hsa-miR-7850-5p, hsa-miR-6876-3p, hsa-miR-302a-3p, hsa-miR-501-5p, hsa-miR-450a-2-3p, hsa-miR-656-3p, hsa-miR-17-3p, hsa-miR-185-3p, hsa-miR-4436b-3p, hsa-miR-2115-3p, hsa-miR-6847-5p,
hsa-miR-765, hsa-miR-548j-5p, hsa-miR-371a-5p, hsa-miR-6848-5p, hsa-miR-23b-3p, hsa-miR-512-3p, hsa-miR-362-3p, hsa-miR-26a-1-3p, hsa-let-7b-5p, hsa-miR-548o-5p, hsa-miR-6829-3p, hsa-miR-6798-5p, hsa-miR-4688, hsa-miR-302b-3p, hsa-miR-6506-5p, hsa-miR-6726-5p, hsa-miR-181a-3p, hsa-miR-199a-3p, hsa-miR-485-5p, hsa-miR-20b-5p, hsa-miR-6727-5p, hsa-miR-5697, hsa-miR-342-3p, hsa-miR-939-3p, hsa-miR-619-5p,
hsa-miR-1909-3p, hsa-miR-6825-5p, hsa-miR-548ap-5p, hsa-miR-3065-3p, hsa-miR-6720-5p, hsa-miR-520e-3p, hsa-miR-23a-3p, hsa-miR-548ab, hsa-miR-520d-3p, hsa-miR-148a-3p, hsa-miR-3125, hsa-miR-4489, hsa-miR-562, hsa-miR-4791, hsa-miR-425-5p, hsa-miR-193b-3p, hsa-miR-519a-3p, hsa-miR-4779, hsa-miR-761, hsa-miR-1538, hsa-miR-4267, hsa-miR-27a-3p, hsa-miR-2861, hsa-miR-6792-5p, hsa-miR-6716-5p,
hsa-miR-3606-3p, hsa-miR-324-3p, hsa-miR-6785-5p, hsa-miR-4732-5p, hsa-miR-4763-3p, hsa-miR-31-3p, hsa-miR-6856-3p, hsa-miR-33a-3p, hsa-miR-6810-3p, hsa-miR-548aq-5p, hsa-miR-18a-3p, hsa-miR-8064, hsa-miR-6510-5p, hsa-miR-5692b, hsa-miR-4728-5p, hsa-miR-6805-5p, hsa-miR-1237-3p, hsa-miR-335-5p, hsa-miR-744-5p, hsa-let-7c-5p, hsa-miR-181d-5p, hsa-miR-4723-5p, hsa-miR-520h, hsa-miR-3688-5p, hsa-miR-8068,
hsa-miR-588, hsa-miR-1248, hsa-miR-423-5p, hsa-miR-548ad-5p, hsa-miR-1247-3p, hsa-miR-32-5p, hsa-miR-3187-3p, hsa-miR-106b-5p, hsa-miR-329-3p, hsa-miR-6778-3p, hsa-miR-99a-5p, hsa-miR-29a-5p, hsa-miR-6873-5p, hsa-miR-193a-3p, hsa-miR-3124-3p, hsa-miR-4724-5p, hsa-miR-1-3p, hsa-miR-5698, hsa-miR-302d-3p, hsa-miR-6775-5p, hsa-miR-634, hsa-miR-627-3p, hsa-miR-548d-5p, hsa-let-7f-2-3p, hsa-miR-6826-3p,
hsa-miR-409-5p, hsa-miR-5688, hsa-miR-6832-5p, hsa-miR-4679, hsa-miR-378a-3p, hsa-miR-5589-5p, hsa-miR-646, hsa-miR-372-3p, hsa-miR-9-5p, hsa-miR-5692c, hsa-miR-661, hsa-miR-1827, hsa-miR-518a-5p, hsa-miR-149-3p, hsa-miR-26a-5p, hsa-miR-4648, hsa-miR-513c-3p, hsa-miR-505-5p, hsa-miR-526b-5p, hsa-miR-559, hsa-miR-4716-3p, hsa-miR-664b-3p, hsa-miR-409-3p, hsa-miR-498-5p, hsa-miR-769-5p,
hsa-miR-3943, hsa-miR-4701-5p, hsa-miR-548am-5p, hsa-miR-1246, hsa-miR-6887-5p, hsa-miR-486-3p, hsa-miR-5090, hsa-miR-1304-3p, hsa-miR-1233-5p, hsa-miR-7111-5p, hsa-miR-153-5p, hsa-miR-4722-3p, hsa-miR-6132, hsa-miR-6852-5p, hsa-miR-6883-5p, hsa-miR-320a-3p, hsa-miR-224-5p, hsa-miR-1185-2-3p, hsa-miR-500b-5p, hsa-miR-6774-5p, hsa-miR-3133, hsa-miR-22-3p, hsa-miR-6755-3p, hsa-miR-873-5p, hsa-miR-504-3p,
hsa-miR-1278, hsa-miR-106a-5p, hsa-miR-296-3p, hsa-miR-3150a-3p, hsa-miR-548c-3p, hsa-miR-4652-5p, hsa-miR-362-5p, hsa-miR-3619-5p, hsa-miR-3116, hsa-miR-216a-5p, hsa-miR-615-3p, hsa-miR-1343-3p, hsa-miR-199a-5p, hsa-miR-766-3p, hsa-miR-4465, hsa-miR-4283
